# Macrophages, Patellar tendon

Organism: Mus musculus
Source: singleCellBase
Tissue: Patellar tendon

Markers, PMID 31768046 (2):
- Zfp120 (zinc finger protein 120)
- F4

Papers: A Tppp3+Pdgfra+ tendon stem cell population contributes to regeneration and reveals a shared role for PDGF signalling in regeneration and fibrosis
